D-amino acid catabolic process
Xenopus laevis, Gene Ontology annotations

The chemical reactions and pathways resulting in the breakdown of D-amino acids, the D-enantiomers of amino acids.

Identifier: GO:0019478
Synonyms: D-amino acid breakdown; D-amino acid catabolism; D-amino acid degradation
Parent terms: is a amino acid catabolic process; is a non-proteinogenic amino acid catabolic process
Aspect: biological process
Evidence codes: IEA electronic annotation

Genes annotated directly (1):
- ddo.L (D-aspartate oxidase L homeolog): acts upstream of or within, IEA
